guanylate cyclase complex, soluble
Homo sapiens, Harmonizome dataset COMPARTMENTS Text-mining Protein Localization Evidence Scores

Complex that possesses guanylate cyclase activity and is not bound to a membrane. (Gene Ontology, GO_0008074)

Set type: cellular component
Association: protein-cellular component associations from automated text-mining of biomedical literature
Measurement: association by text-mining

Genes (11):
- GUCY2C (guanylate cyclase 2C)
- NPR1 (natriuretic peptide receptor 1)
- GUCY1B1 (guanylate cyclase 1 soluble subunit beta 1)
- GUCY1A1 (guanylate cyclase 1 soluble subunit alpha 1)
- AQR (aquarius intron-binding spliceosomal factor)
- NPPC (natriuretic peptide C)
- NPPA (natriuretic peptide A)
- NPR2 (natriuretic peptide receptor 2)
- ALLC (allantoicase)
- ADM (adrenomedullin)
- GRB2 (growth factor receptor bound protein 2)
